NEURODEVELOPMENTAL DISORDER WITH NONSPECIFIC BRAIN ABNORMALITIES AND WITH OR WITHOUT SEIZURES
Homo sapiens, Rat Genome Database disease ontology annotations

A highly variable syndrome characterized by impaired intellectual development and behavioral abnormalities associated with structural changes on brain imaging.

Identifier: DOID:9001694
Synonyms: DLL1-RELATED CONDITION; NEDBAS
Parent terms: is a epilepsy; is a Neurodevelopmental Disorders
Evidence codes: IAGP association of genotype and phenotype

Genes annotated directly (2):
- DLL1 (delta like canonical Notch ligand 1): IAGP from ClinVar; IAGP from OMIM; IAGP from ClinVar PMID:15264254; 3 more
- TENM4 (teneurin transmembrane protein 4): IAGP from ClinVar PMID:25741868
